MP_ABNORMAL_EXTERNAL_URETHRAL_ORIFICE_MORPHOLOGY
Mus musculus, MSigDB 2026.2.Mm, Mammalian Phenotype Ontology

any structural anomaly of the external opening or orifice of the urethra through which urine and seminal fluid (in males only) leave the body; in males the meatus presents as a vertical slit normally positioned at the tip of glans penis; in females the meatus is located either within the clitoris or between the clitoris and the vagina in the vulvular vestibule of the female genitalia, depending on the species

Exact source: MP:0011796

Members (8):
- Efnb2 (ephrin B2)
- Gt(ROSA)26Sor (gene trap ROSA 26, Philippe Soriano)
- Fgf10 (fibroblast growth factor 10)
- Sp8 (trans-acting transcription factor 8)
- Fgfr2 (fibroblast growth factor receptor 2)
- Hoxa13 (homeobox A13)
- Fkbp4 (FK506 binding protein 4)
- Ephb2 (Eph receptor B2)
